Set: 16263424-Table3
Species: Homo sapiens
Database: Harmonizome dataset GeneSigDB Published Gene Signatures
Study: PMID:16263424
Link: http://genesigdb.org/genesigdb/signaturedetail.jsp?signatureId=16263424-Table3
Set type: PubMedID
Association: gene-PubMedID associations by PubMedID of publication reporting gene signature
Measurement: association by data aggregation

Genes (27):
ACKR4, ALDH1A1, APCDD1, ASB5, DKK1, IL1B, INPP4B, KIT, LOXL4, MMP1, MMP10, MMP3, MOXD1, PSG1, PSG2, PSG3, PSG4, PSG9, PTPRB, RGMB, SERPINB2, SFRP1, STMN2, TBX5, TCIM,
TFAP2A, USP53
